Organism: Macaca mulatta
Source: Gene Ontology annotations
Aspect: cellular component
Evidence codes: IBA biological aspect of ancestor; IEA electronic annotation

Genes annotated directly (5):
- LOC694593 (enolase 1-like): part of, IBA; IEA
- ENO3 (enolase 3): part of, IEA; IBA
- ENO1 (enolase 1): part of, IEA; IBA
- ENO4 (enolase 4): part of, IBA; IEA
- ENO2 (enolase 2): part of, IBA; IEA

GO term: phosphopyruvate hydratase complex
A multimeric enzyme complex, usually a dimer or an octamer, that catalyzes the conversion of 2-phospho-D-glycerate to phosphoenolpyruvate and water.
Identifier: GO:0000015
Synonyms: enolase complex
Parent terms: is a catalytic complex; part of cytosol
